Organism: Homo sapiens
Source: miEAA, GO Annotations indirect mature

microRNAs (86):
- hsa-miR-302e
- hsa-miR-373-3p
- hsa-miR-6862-5p
- hsa-miR-544a
- hsa-miR-5047
- hsa-miR-103a-3p
- hsa-miR-4789-5p
- hsa-miR-619-5p
- hsa-miR-1193
- hsa-miR-4275
- hsa-miR-4731-3p
- hsa-miR-6848-3p
- hsa-miR-6807-5p
- hsa-miR-520b-3p
- hsa-miR-378a-5p
- hsa-miR-4709-5p
- hsa-miR-20a-5p
- hsa-miR-26b-5p
- hsa-miR-371b-5p
- hsa-miR-93-5p
- hsa-miR-6506-5p
- hsa-miR-3133
- hsa-miR-526b-3p
- hsa-miR-6821-3p
- hsa-miR-106b-5p
- hsa-miR-106a-5p
- hsa-miR-421
- hsa-miR-20b-5p
- hsa-miR-1261
- hsa-miR-512-3p
- hsa-miR-302d-3p
- hsa-miR-432-3p
- hsa-miR-520d-3p
- hsa-miR-548aa
- hsa-miR-4793-3p
- hsa-miR-4790-3p
- hsa-miR-6843-3p
- hsa-miR-520g-3p
- hsa-miR-4506
- hsa-miR-616-5p
- hsa-miR-372-3p
- hsa-miR-4253
- hsa-miR-4703-3p
- hsa-miR-3194-5p
- hsa-miR-371a-5p
- hsa-miR-4802-3p
- hsa-miR-520h
- hsa-miR-497-3p
- hsa-miR-372-5p
- hsa-miR-302b-3p
- hsa-miR-520a-3p
- hsa-miR-1301-3p
- hsa-miR-302c-3p
- hsa-miR-433-3p
- hsa-miR-3130-3p
- hsa-miR-1244
- hsa-miR-186-5p
- hsa-miR-3663-5p
- hsa-miR-4470
- hsa-miR-3682-5p
- hsa-miR-1224-3p
- hsa-miR-302a-3p
- hsa-miR-4801
- hsa-miR-767-5p
- hsa-miR-640
- hsa-miR-5683
- hsa-miR-1225-5p
- hsa-miR-548t-3p
- hsa-miR-6516-5p
- hsa-miR-4731-5p
- hsa-miR-548ap-3p
- hsa-miR-520e-3p
- hsa-miR-107
- hsa-miR-373-5p
- hsa-miR-520c-3p
- hsa-miR-6790-3p
- hsa-miR-6849-3p
- hsa-miR-1245b-3p
- hsa-miR-5089-5p
- hsa-miR-17-5p
- hsa-miR-490-5p
- hsa-miR-519d-3p
- hsa-miR-5197-5p
- hsa-miR-7156-3p
- hsa-miR-6131
- hsa-miR-5589-5p

microRNA set: cytidine transport (GO:0015861)
